MP_ABNORMAL_EMBRYONIC_NEUROEPITHELIUM_MORPHOLOGY
Mus musculus, MSigDB 2026.2.Mm, Mammalian Phenotype Ontology

any structural anomaly of the epithelial cell layer that lines the neural tube and develops into the nervous system and into the neural crest cells

Exact source: MP:0004261

Members (103):
4933427D14Rik Afdn Alx1 Alx3 Ankmy2 Apaf1 Aph1a Atmin Atp2c1 B9d1 Brca1 Brd2 Casp9 Cc2d2a Ccp110 Cdk20 Cep152 Cep164 Cep55 Cfl1 Chd7 Cnbp Colgalt1 Coq7 Crb2
Cripto Csk Ctbp2 Ctnnal1 Dkk1 Dnm1l Dpy30 Dync2i2 Dynll1 Eloa Epb41l5 Erbb3 Fkbp8 Flrt3 Fn1 Folr1 G6pdx Gldc Gnb1 Grhl2 H2-Oa Hes1 Hesx1 Hira Ift172
Intu Isl1 Itgb1 Kdm2a Kras Lemd2 Lep Llgl1 Lmo4 Lrp2 Mdm4 Med1 Mgat1 Mib1 Msl1 Mtor Mycn Nodal Notch1 Otx2 Ovol2 Pak4 Patz1 Pcnt Phgdh
Pip5k1c Pmm2 Ppp1r35 Prdm15 Ptk2 Ptpn11 Rapgef1 Rev3l Scube1 Serpinh1 Slc31a1 Smarcc1 Suz12 Tbc1d32 Tctn1 Tctn2 Tctn3 Tmem231 Tmem67 Trim59 Trim71 Trp53bp2 Tulp3 Vangl2 Vcl
Wdpcp Wdr11 Zic3
